Phenotype: Mesangial matrix expansion
Species: Homo sapiens
Database: Human Phenotype Ontology gene annotations
Description: Increased mesangial extracellular material with interspace width of over 2 mesangial cell nuclei, in one or more peripheral mesangial areas.
Identifier: HP:0033493
Synonyms: Increased glomerular mesangial matrix
Parent terms: is a Abnormal glomerular mesangial matrix morphology

Genes with this phenotype in their diseases (1):
- CFHR5 (complement factor H related 5): C3 glomerulonephritis (OMIM:614809, 8/9)
